Organism: Arabidopsis thaliana
Source: miEAA, GO Annotations indirect mature

microRNAs (1):
- ath-miR159a

microRNA set: negative regulation of growth (GO:0045926)
